Organism: Homo sapiens
Source: Harmonizome dataset GO Biological Process Annotations 2015
Set type: biological process

Genes (27):
- BAHD1 (bromo adjacent homology domain containing 1)
- BAZ2A (bromodomain adjacent to zinc finger domain 2A)
- DNMT3A (DNA methyltransferase 3 alpha)
- DNMT3B (DNA methyltransferase 3 beta)
- DOT1L (DOT1 like histone lysine methyltransferase)
- HAT1 (histone acetyltransferase 1)
- HDAC5 (histone deacetylase 5)
- HELLS (helicase, lymphoid specific)
- KMT2D (lysine methyltransferase 2D)
- MBD3 (methyl-CpG binding domain protein 3)
- MECP2 (methyl-CpG binding protein 2)
- RRP8 (ribosomal RNA processing 8)
- SIRT1 (sirtuin 1)
- SIRT2 (sirtuin 2)
- SIRT4 (sirtuin 4)
- SIRT5 (sirtuin 5)
- SMARCA4 (SWI/SNF related BAF chromatin remodeling complex subunit ATPase 4)
- SMARCA5 (SNF2 related chromatin remodeling ATPase 5)
- SUV39H1 (SUV39H1 histone lysine methyltransferase)
- TAF1A (TATA-box binding protein associated factor, RNA polymerase I subunit A)
- TAF1B (TATA-box binding protein associated factor, RNA polymerase I subunit B)
- TAF1C (TATA-box binding protein associated factor, RNA polymerase I subunit C)
- TAF1D (TATA-box binding protein associated factor, RNA polymerase I subunit D)
- TBP (TATA-box binding protein)
- TNP1 (transition protein 1)
- TNRC18 (trinucleotide repeat containing 18)
- UBR2 (ubiquitin protein ligase E3 component n-recognin 2)

Set: chromatin silencing
Repression of transcription by altering the structure of chromatin, e.g. by conversion of large regions of DNA into an inaccessible state often called heterochromatin. (Gene Ontology, GO_0006342)
Link: http://amigo.geneontology.org/amigo/term/GO:0006342
